microRNA set: chr10 101601417 101601497
Species: Homo sapiens
Database: miEAA, miRBase Cluster precursor

microRNAs (2):
hsa-mir-3158-2, hsa-mir-3158-1
